Organism: Rattus norvegicus
Source: Gene Ontology annotations
Aspect: biological process
Evidence codes: IEA electronic annotation; ISO sequence orthology; ISS sequence or structural similarity

Genes annotated directly (3):
- Hes3 (hes family bHLH transcription factor 3): acts upstream of or within, ISO
- Ackr3 (atypical chemokine receptor 3): involved in, ISS; IEA; ISO
- Hes1 (hes family bHLH transcription factor 1): acts upstream of or within, ISO

Further genes annotated to more specific terms (2):
- Phox2a (paired-like homeobox 2a)
- Tfap2a (transcription factor AP-2 alpha)

GO term: oculomotor nerve development
The process whose specific outcome is the progression of the oculomotor nerve over time, from its formation to the mature structure. This motor nerve innervates all extraocular muscles except the superior oblique and the lateral rectus muscles. The superior division supplies the levator palpebrae superioris and superior rectus muscles. The inferior division supplies the medial rectus, inferior rectus and inferior oblique muscles. This nerve also innervates the striated muscles of the eyelid. Pupillary constriction and lens movement are mediated by this nerve for near vision. In the orbit the inferior division sends branches that enter the ciliary ganglion where they form functional contacts (synapses) with the ganglion cells. The ganglion cells send nerve fibers into the back of the eye where they travel to ultimately innervate the ciliary muscle and the constrictor pupillae muscle.
Identifier: GO:0021557
Synonyms: cranial nerve 3 development; cranial nerve III development
Parent terms: is a cranial nerve development; part of preganglionic parasympathetic fiber development
Child terms with annotated genes: oculomotor nerve morphogenesis (2)
